Gene set: rostral interstitial nucleus
Species: Mus musculus (genes given as human orthologs)
Database: Harmonizome dataset Allen Brain Atlas Adult Mouse Brain Tissue Gene Expression Profiles
Set type: tissue
Association: gene-tissue associations by differential expression of gene across tissues
Measurement: gene expression by in situ hybridization

High expression (602):
GYS2, TAL2, LSS, LBR, ACMSD, LSM1, GC, LAT, ADGB, TOR2A, TIMD4, SCGB1A1, MRGPRD, IDS, ZNF43, FZD9, MLYCD, QRICH2, UGT1A1, IQCK, CREBZF, EPPIN-WFDC6, ZNF639, TBC1D21, ZNF592,
ZNF773, ATP13A1, GATC, TWIST2, DPEP2, GHSR, LTBP1, STAG1, CYP27B1, ANKRD23, OR13C8, MGST2, DDX20, PHF20, DCSTAMP, PRPF40B, LRRC8B, ALK, IFIT1, COLGALT1, MECP2, CDHR2, REG1B, GGNBP2, LRRC24,
TRAF3IP2, CRELD1, ITGAE, EBPL, CREBRF, SPMAP1, SH2B2, PLA2R1, KLRD1, GPR87, EXOSC10, PLB1, GUCY2F, AKNAD1, LCN8, POSTN, ARHGAP19, RIC1, CNTNAP4, CDC7, IL12A, RPSA, FAM161B, TRMT10C, NHLRC2,
EPB41L4A, LOC101928761, BNIP2, CFAP107, SLC26A9, MTX2, MND1, PRKD1, ZNF23, NEURL3, HMX3, OPRK1, VPS52, SRPK3, DNHD1, CLRN1, NOXRED1, MSR1, ADAM30, B3GNT7, OR6N1, CIB3, TCEAL7, SPZ1, TMTC4,
CFAP97, PCDHB11, INTS3, BBS4, TRMU, IPO9, SLC38A12, DOHH, TRAPPC12, OR52B2, SYNGR1, EBF3, ZNF428, MORC3, SLC37A1, EIF2B3, KLK10, SH2D7, PRR18, SIRT4, STYXL2, ZFP92, ABHD16B, AKR7A2, CCL4,
NMUR2, FAM3B, PPM1N, MED11, C2orf68, SF3B2, PCDHA4, RLIM, CACNA2D4, TMEM200A, USH2A, TTLL9, NPHS1, ARRDC3, LKAAEAR1, SNRPN, CCNC, PLA2G4A, SULT1C2, MAU2, LTO1, TDP1, TBC1D2B, HSPG2, PFDN5,
ARHGAP6, FOXA1, NHLH2, UPK3B, ZNF778, IFI35, RAD50, CD109, FAM161A, CHST3, HPDL, GP1BB, TECTA, PGK2, CDH1, PCDHA3, MCM3, ATE1, TUBGCP5, ARMCX1, CHAF1B, FGF16, HSD17B6, BIRC6, MIEF2,
PTK6, PEX2, DDX3X, UTS2, GALK2, PDCD1, PLEKHA8, SLC16A5, SNX13, FGFR3, OTOA, HACD4, HSPA13, SORCS1, SLC25A43, KLF6, RBM14, ITGAD, RFX7, CCDC38, VAMP3, EMP1, LTA4H, PPP2R3A, HINT2,
CES5A, RIMKLB, SPEM2, DNAH5, TH, ZNF14, TMPO, OXSR1, DOK2, ATP7A, BDNF, CSPP1, THAP4, UCMA, GPM6A, PTGER1, DNAH7, AMBN, GSPT2, CRADD, PTBP2, BIRC3, RECQL4, ZMYND19, STKLD1,
CSNK1G3, GLI1, TAS2R31, DRAM1, BMP2K, CAPN13, PAWR, RBM6, QRFPR, RCHY1, NDC80, PPP1R3D, CDH20, ZFR2, MAP2K3, TTC19, AK2, RLN1, ADCYAP1, AP2A1, SFXN1, AHCTF1, CUTC, ZNF518A, TGDS,
ZBTB2, SUCO, CASP6, DCLRE1A, MAPRE3, GREM2, AMN, KDM2A, UBR7, JAG1, SPG7, PGRMC2, B3GNT1, ALDH4A1, IDO1, CABYR, PPP3R2, GASK1A, KANSL1L, TMED7, FAM181B, MED12L, HJV, SERAC1, CYTH4,
DNAAF19, HES1, BLOC1S2, MRPS7, QRFP, CLPSL2, OLIG1, NUDT18, PPAT, ATAD2B, EBF1, YWHAQ, WTIP, KRT84, GLT6D1, RTRAF, TOPORS, NHEJ1, SPSB3, MMP20, PTPN14, CR1L, RPL21, PRSS50, MCRIP1,
PEG3, SERPINA10, FAM3C, KCNQ1, IGF1, SH3GL3, NUP155, TACR3, CHCHD1, PREPL, ABHD8, FANCL, SLC22A16, RBMS1, CTXN2, MAGEE2, ACTL6A, USHBP1, UBQLNL, UBE2E3, LAMP3, ZNF579, CARMIL3, DLX4, OXNAD1,
DLGAP5, MEPE, PLAAT1, TBC1D8B, CLEC12A, SERPINB8, THOC5, CTPS1, FFAR2, SGK2, IFITM3, IFITM5, TPH1, HAUS6, CLDN17, ZNF91, PTER, KCNG2, ZSCAN26, ORAI1, PIGV, PUM1, MAPK1IP1L, OR7C1, GLRA3,
NENF, TAB1, BMX, HDAC9, FAIM, USP22, FXYD7, C14orf180, FOXA2, KLF2, RASL11A, PITX2, C14orf93, EXOC1, PLD5, TMPRSS11E, ADGRF5, PLA2G1B, SMYD3, VGLL1, MIF4GD, FAM13C, CERS5, NOP10, TSR2,
ACTL7B, PILRA, AKR1E2, TAS2R41, YJU2, EEF1G, NTN3, GCH1, SLC26A3, SPINT1, SNX33, TRIP6, CBLN4, RABL2A, PCDHB3, ZNF551, CLNK, CTNNA3, SPCS1, ANKRD52, ELF1, OIT3, SRFBP1, DOC2A, ZNF692,
RSPH3, WWTR1, FAM8A1, CFAP74, TSACC, SCRN1, CCR8, EGLN3, TEDDM1, ATG2B, ZNF865, GABRG2, TMEM54, ADAMTS2, SDC2, DYNC2H1, ARHGEF28, HDAC11, NR2E1, SIK3, IRF8, NXPH1, ATF7, COL4A2, CST6,
PDE6C, IL13RA2, CST5, IDUA, GAP43, LONP1, KMT5B, CYP3A7, SP4, ZHX3, ADGRV1, NME5, F2R, IP6K1, ZNF595, PLXNB3, SLC5A8, MITF, SPMAP2L, KIF24, STIL, SPACA7, VASH1, RAB9A, DDC,
RET, MID2, HMGN1, LAPTM5, PCDHA11, ITGB1, MRPL57, FGFRL1, TENT5A, CPA4, TEX47, OR51B6, PSTPIP2, STAT6, RLN3, C8orf76, ENAM, ANXA1, SLC2A2, RRM2, SLC13A1, CLDN22, FUT4, USP9X, C1D,
FGF21, SART1, PATZ1, RNF223, GSK3B, DCTN4, KREMEN2, PBDC1, ANO4, KIF26A, IL7R, TREM1, AXDND1, SLITRK6, CCDC25, PILRB, TFR2, SLC25A41, PAXX, TPO, TRPV1, COLEC10, FANCD2, DRD2, ASPA,
HPRT1, ANKRD13D, AGXT2, TMPRSS12, GPRC5A, TMEM33, RCN2, PRKAA1, HLTF, HGD, HSPBP1, SEMA4C, FAM117B, LYPD4, SPEN, GPATCH8, LY6G5B, TRIP11, SLC10A2, GDPD2, YLPM1, CFAP100, PPARGC1A, CATSPERB, SERPINA12,
BATF3, PNMA8B, ATRIP, RBM19, DPYSL5, ANKRD17, SLC8B1, IQCB1, CMA1, SNX29, LHFPL2, ATP1B4, AGGF1, APBA1, RHBDL2, DIPK1C, CHD2, PM20D2, IZUMO1, NPAS1, MGAT4C, NEU4, C22orf23, N4BP2L1, MIP,
NME8, ZNF18, RNF7, L3MBTL1, DPH2, CCER1, MAD1L1, MRGBP, CCDC90B, URM1, CHRNB3, NUP210, RAD51, LRRC10B, LYPLAL1, FRMD4A, LEPROT, RPS8, SCOC, CALB2, CREB1, TENT5D, TM4SF20, AGR2, CEBPA,
PTGS1, IRAG1, TM7SF3, COMMD1, TAF2, OR10A2, IL6R, ORC2, BIRC2, ZFYVE16, MATCAP1, RGCC, KXD1, NOS3, GABPB1, ALDOB, APCS, LCN6, SCRIB, CPA6, OR8D4, DNLZ, CEMIP2, MGST3, EPHA1,
SMAD5, PIANP

Low expression (537):
TRMT13, FOXS1, RADX, SH3BGRL, C11orf86, GPR143, UPK2, ASB10, CCHCR1, MZT1, MAPKAPK3, MTMR12, KLHL40, FOXF1, GDNF, XPOT, ZBTB35, PRADC1, BCL9L, SOX30, GRK1, CYP4A11, HOXD4, MOCOS, POLR2E,
ROBO4, CDH26, CSAD, FGD4, C17orf67, TBX19, C3orf62, VSX1, MRPL33, PGM5, ZNF469, MRPL24, WDR76, CCDC14, PRSS22, BCL2L11, PRSS27, PRDX6, NPPC, TMEM143, GRXCR1, ZNF282, KRT34, CD70, RIBC1,
RSPO2, PCIF1, SPATA21, TST, DPP3, DMRT2, LOC728763, DENND4C, AHDC1, PDZRN3, DHRS7, DCHS1, THOC2, TKTL2, CFAP119, RBPMS, ZC3H18, DHDH, HAO1, TMC5, HSPB2, TADA1, SMCO2, RFX2, C8A,
SLC6A2, EIF1AD, OSTF1, THRSP, NPL, ZBTB26, HBP1, CBY2, CD8A, MTX1, APOB, SLC2A8, GSTM5, KIF9, NLRP6, MRRF, IL23A, CD302, RNASE4, TEX46, HOXB2, DEPP1, GPR152, INAVA, SERTAD1,
TRPM8, KNG1, LOC646862, TFAP2B, SLC16A2, EXOC2, NKAIN3, MRPL55, HSF2, ITPRIPL1, C1QTNF5, SLC17A5, BOLA1, TES, TIPE2, HYCC2, B4GALT2, KCNA10, PSKH1, PEBP4, SAXO2, MYORG, PROS1, DUSP28, NIPA2,
MORC4, TAAR2, FLNC, LZTS2, TNFSF12, GPR34, BORCS6, RBM46, ZNF800, PFN4, MED26, PRKCA, C8orf33, SF3B5, LIFR, CA7, SLCO5A1, ZBTB11, STYK1, TOR3A, S100A14, KCNK6, ZNF648, TMEM37, DSE,
TTR, RIN3, ZNF775, CLEC12B, PATL1, TOMM40, CD226, HTR4, SAXO4, FAM78A, TM9SF1, USH1C, MPZ, ALOX12B, MFSD8, MCEE, SHROOM4, MAX, LPCAT2, GTF2F2, HTR5A, ANXA6, NDUFB3, REG3A, NUDT13,
LRCH4, NXN, RPS18, F2RL3, PRSS46P, COL20A1, GNA13, POLI, CENPN, METTL13, VSIG1, ARL13B, TPRKB, TMEM140, LIPK, TMEM88, NLRX1, EDEM2, PGAP3, MBD3, BSPRY, GRXCR2, NIBAN2, DUSP29, SCTR,
GYPC, KDM2B, MRPS21, TBC1D32, RPGRIP1L, MRPL46, LZTS1, R3HCC1L, RRAGD, GPX7, ATP6V0D2, FAM228B, NCOA2, KLK7, ZNF174, MEGF10, SOST, ARFRP1, THOC1, TMEM135, ANKLE1, DAPP1, ODAD3, GBP4, VWA3B,
SMIM19, AP4S1, WRN, UBAC1, HSD3B1, SLC30A8, DUOX1, C5, LAPTM4B, APBA2, FIRRM, FAAP24, RNF181, SH3BP1, FAM228A, TREH, UBE2D2, CHST15, SLC4A11, SNX4, PAFAH2, C19orf18, SLC25A16, CCL22, MFAP1,
ABCB6, PADI3, GLTPD2, CLN8, GARIN1B, FCSK, CNGA1, SALL4, LCORL, TEX55, BRIX1, GALNT4, MAP3K13, NDST3, TNNC1, PORCN, CFAP299, CTU1, TGM1, F7, RNF167, C2orf76, ZDHHC19, PRRG2, TPPP2,
MOB1B, ABCC1, SCMH1, CFAP91, IER5, ATOX1, CEP76, SVIL, CSTF1, TMEM150B, KRT25, CIMIP2B, C3, TNNT3, KLC3, PTGR1, A4GNT, TRMT9B, CLEC16A, BCL2L15, FRS2, NFXL1, KLHDC1, ZC3HAV1, NASP,
SLC25A20, PLSCR1, MUCL3, NAPA, CERS6, TMEM52B, STAB2, TNFSF8, PHOSPHO1, NUP37, POLR2G, GFRA4, TRIM36, LGALS4, CPS1, SPEM1, TBC1D22B, LACTB, MYBPHL, POFUT1, G2E3, ZBTB45, PYCR1, NCKAP1L, ATL2,
BLZF1, ZC3HC1, TXLNA, EXOC3L4, PRPF8, SP6, TNFRSF1A, IPO11, CIITA, RBM26, OR13J1, OTUD6B, PIN4, KRT27, ACOT9, TSLIG3A, CCN5, GPN3, PLA1A, ADIPOR1, CHDH, SEC16B, CDKL3, GPN2, AIF1L,
RAB40B, RAB5IF, RASA3, EHD1, EIF3B, SLC9A9, MTARC2, RPS6KA1, MCL1, PODN, MANBAL, IRAG2, RPH3AL, NID2, CFAP70, DCUN1D3, CAVIN2, INTS6L, STARD13, TMEM178A, THAP7, TSSK2, SCAMP2, GDPD1, CITED2,
CYP1A2, RNF4, VPS37B, ANKAR, MRGPRX1, DIABLO, STX19, PPP1CA, EVPL, TXNL4A, PI15, KLHL15, PSPN, TDRD3, LEFTY1, SPECC1, CALR3, ZDHHC13, GRAMD2A, AMDHD1, CXCR2, TMEM253, ABCE1, KASH5, OCSTAMP,
SULT1B1, ROR2, PHTF1, PEX11G, TBPL1, BAZ1A, CCDC166, ECRG4, TNFAIP8, CUL2, LRRC1, DNAJB11, CLMB, APOL2, PGCKA1, ATP6V1B1, CIMIP4, RBPJL, SMARCC1, RAI2, DESI2, MAD2L1, FGB, NDUFA8, KHK,
COXFA4L3, BOLA3, LCMT1, MATN2, KLHL27, NEUROD2, SH3BP5, C11orf91, KLK8, UGT2B7, ZNF48, THAP11, SPATA3, CNTF, CDV3, DDX46, RPA3, ENDOV, ODAD4, SEC14L4, TUSC1, PRDM16, ELP4, ELL, KIF2B,
SRD5A2, RBM47, GMEB2, LAMC3, CREM, CCDC198, ITGA5, UBA1, NFKBID, CEP192, TWF1, CSRNP1, KRT75, C1orf74, PABPC1L, BATF2, MEAF6, NADK2, OR13A1, C2orf69, GPBAR1, LCMT2, ICAM4, FILIP1L, EZR,
EGFL6, SELENOK, MDK, NABP1, EEPD1, PRKD2, ARHGAP9, PROZ, ADAD1, KIF4A, NAAA, NKAP, CCND3, MMP8, C12orf42, BTK, SHB, SERTAD2, NOTCH2, GTF3C4, KLHDC7A, MEX3A, TRIML1, CAV3, TTC36,
ASGR2, POLDIP2, BABAM2, HSPA14, PP2D1, CZIB, BLM, CIZ1, PAX2, CFAP184, CD3D, PDLIM4, NOX3, ADRA1D, C1orf53, DPM1, TMCO5A, TAB3, PXMP2, PRKAG3, HIPK4, LYST, C11orf24, ZCCHC8, RBP1,
CYP4A22, PSCA, SMARCE1, NUFIP2, ADGRF3, IAPP, JMJD1C, CD4, DIRAS2, TIPE1, CCR1, TAX1BP3
